tRNA (adenine(9)-N1)-methyltransferase activity
Canis lupus familiaris, Gene Ontology annotations

Catalysis of the reaction: adenosine(9) in tRNA + S-adenosyl-L-methionine = H+ + N(1)-methyladenosine(9) in tRNA + S-adenosyl-L-homocysteine.

Identifier: GO:0160106
Synonyms: tRNA (adenine(9)-N(1))-methyltransferase activity; tRNA m(1)A(9)-methyltransferase; tRNA(m(1)G(9)/m(1)A(9))-methyltransferase
Parent terms: is a tRNA (adenine) methyltransferase activity
Aspect: molecular function
Evidence codes: IEA electronic annotation

Genes annotated directly (1):
- TRMT10C (tRNA methyltransferase 10C, mitochondrial RNase P subunit): enables, IEA
